Organism: Homo sapiens
Source: miEAA, miRWalk Pathways mature

microRNAs (132):
hsa-let-7a-5p hsa-let-7b-5p hsa-let-7c-5p hsa-let-7e-5p hsa-let-7g-5p hsa-miR-1-3p hsa-miR-100-5p hsa-miR-101-3p hsa-miR-103a-3p hsa-miR-106a-5p hsa-miR-106b-5p hsa-miR-10b-5p hsa-miR-122-5p hsa-miR-124-3p hsa-miR-1256 hsa-miR-125b-5p hsa-miR-126-3p hsa-miR-128-3p hsa-miR-1296-5p hsa-miR-130b-5p hsa-miR-132-3p hsa-miR-133a-3p hsa-miR-138-5p hsa-miR-141-3p hsa-miR-142-3p
hsa-miR-143-3p hsa-miR-145-5p hsa-miR-146a-5p hsa-miR-148a-3p hsa-miR-148b-3p hsa-miR-149-5p hsa-miR-152-3p hsa-miR-155-5p hsa-miR-15a-5p hsa-miR-15b-5p hsa-miR-16-5p hsa-miR-17-3p hsa-miR-17-5p hsa-miR-181a-5p hsa-miR-181b-5p hsa-miR-181c-5p hsa-miR-181d-5p hsa-miR-183-5p hsa-miR-184 hsa-miR-186-5p hsa-miR-18a-3p hsa-miR-191-5p hsa-miR-1914-3p hsa-miR-193b-3p hsa-miR-194-5p
hsa-miR-196a-5p hsa-miR-197-3p hsa-miR-199a-3p hsa-miR-19a-3p hsa-miR-200a-3p hsa-miR-200b-3p hsa-miR-200c-3p hsa-miR-203a-3p hsa-miR-204-5p hsa-miR-20a-5p hsa-miR-21-5p hsa-miR-217-5p hsa-miR-218-5p hsa-miR-221-3p hsa-miR-222-3p hsa-miR-23a-3p hsa-miR-23b-3p hsa-miR-24-2-5p hsa-miR-24-3p hsa-miR-26a-5p hsa-miR-26b-5p hsa-miR-28-5p hsa-miR-296-3p hsa-miR-29a-3p hsa-miR-29b-3p
hsa-miR-29c-3p hsa-miR-30a-3p hsa-miR-30a-5p hsa-miR-30b-5p hsa-miR-30c-2-3p hsa-miR-30c-5p hsa-miR-30d-5p hsa-miR-31-5p hsa-miR-320a-3p hsa-miR-320b hsa-miR-324-3p hsa-miR-331-3p hsa-miR-335-5p hsa-miR-340-5p hsa-miR-346 hsa-miR-34a-5p hsa-miR-34b-3p hsa-miR-34c-5p hsa-miR-361-3p hsa-miR-375-3p hsa-miR-376a-3p hsa-miR-377-3p hsa-miR-378a-3p hsa-miR-378a-5p hsa-miR-409-3p
hsa-miR-423-3p hsa-miR-423-5p hsa-miR-424-5p hsa-miR-429 hsa-miR-433-3p hsa-miR-483-5p hsa-miR-484 hsa-miR-489-3p hsa-miR-497-5p hsa-miR-504-5p hsa-miR-505-3p hsa-miR-532-3p hsa-miR-615-3p hsa-miR-622 hsa-miR-652-3p hsa-miR-7-5p hsa-miR-744-3p hsa-miR-744-5p hsa-miR-766-3p hsa-miR-769-5p hsa-miR-877-3p hsa-miR-877-5p hsa-miR-9-5p hsa-miR-92a-3p hsa-miR-92b-3p
hsa-miR-93-3p hsa-miR-93-5p hsa-miR-939-5p hsa-miR-940 hsa-miR-96-5p hsa-miR-98-5p hsa-miR-99b-3p

microRNA set: hsa04650 Natural killer cell mediated cytotoxicity
